# lumbar left ganglion neuron(WBbt:0005097)

Organism: Caenorhabditis elegans
Source: WormEnrichr library Anatomic Associations WormBase 2018
Set type: genes associated with an anatomical structure

Genes (304):
acc-1, acc-2, ace-2, ace-3, acp-2, acr-15, acr-2, acr-23, add-1, aha-1, alr-1, amx-1, ani-1, ari-1.1, arl-13, arl-6, arrd-4, asic-1, ast-1, bra-1, C03A3.3, C15C8.4, C33A12.4, cam-1, cank-26,
cct-2, cct-4, ceh-13, ceh-14, ceh-19, ceh-43, cfi-1, chdp-1, che-2, che-7, chhy-1, cho-1, clc-6, clec-38, clhm-1, cnx-1, coel-1, cog-1, coq-8, cor-1, cst-1, cst-2, daf-1, daf-25, daf-28,
dcar-1, deg-1, deg-3, degt-1, dgn-1, djr-1.2, dkf-1, dkf-2, dlk-1, dmsr-1, dop-1, dop-4, dop-5, dop-6, dsh-1, dyf-11, dyf-2, dyf-3, dyn-1, eat-20, eat-4, egl-13, egl-2, egl-36, egl-4,
egl-43, egl-47, egl-5, elp-1, elpc-1, eol-1, exc-9, flp-10, flp-11, flp-15, flp-2, flp-20, flp-22, flp-3, flp-4, flp-7, fmi-1, frpr-18, fut-1, gab-1, gcy-12, gcy-17, gcy-25, gcy-32, gcy-33,
glb-5, glp-1, glr-1, glr-2, goa-1, gpa-1, gpa-10, gpa-13, gpa-14, gpa-15, gpa-16, gpa-2, gpa-3, gpa-6, gpa-8, gpa-9, gpc-1, gpla-1, hasp-1, hlh-14, hlh-29, ida-1, ift-81, inx-11, inx-13,
inx-19, inx-3, inx-7, itr-1, jbts-14, K07C11.10, kal-1, kel-8, kqt-1, kqt-3, kvs-4, lad-2, lgc-12, lgc-37, lgc-55, lgc-57, lin-11, lin-14, lin-17, lin-32, lin-4, lite-1, mab-21, mab-23, mab-7,
mab-9, maph-9, mapk-15, max-2, mec-1, mec-10, mec-17, mec-18, mec-19, mec-2, mec-3, mec-4, mec-6, mec-7, mig-10, mig-2, mir-124, mir-241, mks-5, mnm-2, mps-1, mps-3, mps-4, mpz-1, mtd-1,
myrf-1, ncam-1, nck-1, ncr-1, ncs-1, ncs-7, ncx-5, nekl-1, nhr-83, nid-1, nipi-3, nlp-1, nlp-13, nlp-14, nlp-69, nlp-7, nmr-1, nob-1, nphp-1, nphp-2, nphp-4, npr-1, npr-17, npr-2, npr-4,
npr-5, nssp-76, ntr-1, ntr-2, ocr-2, odr-4, odr-8, osm-10, osm-3, osm-9, pat-2, pat-4, pat-6, pax-3, pdf-1, pdf-2, pdfr-1, pdl-1, peli-1, php-3, pkc-1, plr-1, pnc-1, poml-1, ppk-3,
prde-1, ptl-1, ptrn-1, pxf-1, pxn-2, qui-1, R102.2, rab-6.1, rcan-1, rfip-1, rgs-3, rhgf-1, rhgf-2, rig-1, rig-6, riok-1, rpm-1, sam-10, sax-7, seb-3, ser-1, ser-2, ser-3, sgk-1, shw-3,
sid-3, snai-1, snet-1, snf-11, sng-1, spas-1, sra-39, sra-6, srab-12, srab-20, srb-6, srd-16, srh-18, srh-74, srp-2, str-33, svh-5, syg-2, tax-2, tax-6, tba-1, tba-9, tbb-4, tiam-1, tmc-1,
toe-2, tol-1, tor-2, trak-1, trpa-1, tub-1, txdc-9, tyra-2, ugt-50, unc-103, unc-104, unc-17, unc-3, unc-32, unc-36, unc-47, unc-53, unc-6, unc-69, unc-7, unc-73, unc-8, unc-86, unc-9, vab-1,
vab-15, Y55D5A.1, zig-5, zyg-8
